# congenital dyserythropoietic anemia type IIIb

Organism: Xenopus laevis
Source: Alliance of Genome Resources disease annotations
Evidence codes: IEA electronic annotation

A congenital dyserythropoietic anemia characterized by macrocytic anemia, aberrant giant multinucleated erythroblasts in the bone marrow, and skull defects secondary to severe anemia with ineffective erythropoiesis and that has material basis in homozygous or compound heterozygous mutation in the RACGAP1 gene on chromosome 12q13.

Associated genes (3):
- racgap1.2.L (Rac GTPase activating protein 1 gene2 L homeolog): implicated via orthology, IEA based on RACGAP1 (Hsa)
- racgap1.S (Rac GTPase activating protein 1 S homeolog): implicated via orthology, IEA based on RACGAP1 (Hsa)
- racgap1.L (Rac GTPase activating protein 1 L homeolog): implicated via orthology, IEA based on RACGAP1 (Hsa)

Identifier: DOID:0051001
Synonyms: CDAN3B; CDA type IIIb; congenital dyserythropoietic anemia type IIIb, autosomal recessive
Parent terms: is a autosomal recessive disease; is a congenital dyserythropoietic anemia
